# ZFP57 (ZFP57 zinc finger protein)

Organism: Homo sapiens
Source: ChEA3 tissue library, other lower GI
Content: genes co-expressed with the factor in samples of this tissue

Co-expressed genes (300):
RP11-613H2.3, BICD1P1, TUBB4AP1, AC027612.1, CTD-2184D3.1, RP11-157L3.3, KRTAP10-10, PADI6, RP1-172N19.4, RP11-29O6.2, ACOD1, RP11-546B8.1, AC007326.9, PSG4, RPS3AP52, RPL12P5, C16orf90, TIMM17BP1, FABP5P11, AC026954.6, RP11-216N21.2, HLA-DPA2, CDK5P1, LRRC74A, PSMD7P1,
GBX2, AC007064.25, RP11-566K19.5, CCL7, RPS20P21, RP11-73B8.2, RP11-1H8.1, RP3-399J4.2, CIR1P1, ELSPBP1, DDX18P6, HSPD1P3, RP11-445P17.5, IGBP1P3, CATSPER4, RPL23AP26, CD83, RP5-882O7.4, CCL13, RPL17P1, RP13-13A3.1, OR4A49P, EIF4A1P7, RP11-136F16.2, NHP2P1,
OR3A1, CTD-2228K2.2, HNRNPA1P52, CH17-8C20.5, RP11-432M24.4, OR1E2, RP3-431A14.4, RP11-404K5.2, ADRA1D, ANKRD26P1, TREM2, GPNMB, IGKV1D-12, CPNE9, IZUMO1R, ABHD17AP6, MASP1, HCRT, PLSCR4, RPS3AP4, VAX2, PRNP, ICAM5, HCG4P3, PID1,
RP11-100G15.7, RANP6, LLNLR-271C9.1, CTC-571O20.1, MFAP4, SMIM11, RP11-256K7.1, MMP9, AC004057.1, RP11-356C4.6, MARCO, OR2A41P, RPS12P21, LPAR1, STK25P1, AC092933.3, CRTAP, AC004129.9, RAC2, LITAF, HTR6, HS3ST3B1, SSTR1, RP11-149F8.3, COL6A3,
RIPPLY1, CH17-431G21.1, SNRPCP15, MAGEC3, EPAS1, U40455.1, RP11-434C1.5, HLA-DRB7, SLAMF8, SERPINA9, MAGOH3P, TUBB8P4, RPS3AP32, EIF4A1P3, PPM1AP1, GLIS1, CICP8, ACTN4P1, RP5-1024G6.9, CTD-2319I12.3, PRKCA, IQCF2, KRTAP21-4P, SH3D19, RP11-77I22.4,
RP11-82H13.2, KDELR3, RP11-274E6.1, CTD-3214H19.16, TBX1, SIRPD, RP5-878I13.2, IGHV1-58, CD274, OR2S2, OR13H1, NBL1, SH2B2, FTLP3, THBS2, CCL18, AC000078.5, YWHAQP6, ASB10, NRG1, BTF3P10, NRROS, RNF182, RP11-736N17.9, OTULINL,
CH17-472G23.1, PDCL2P2, RP11-622C24.1, TRBV6-3, F3, RP11-507K13.4, RP11-155G14.1, AC009263.2, LAPTM5, ICE2P2, PCDHGB7, CYCSP4, CSN3, PDGFD, TRAM2, SPHKAP, FBXL7, OR11H2, PRYP4, GRK5, TBC1D3D, IGLCOR22-2, FABP7P2, AC233755.2, PEAR1,
RP11-626K17.5, PDE4B, PCDHGA12, KRTAP6-3, KRTAP9-8, MMP2, S100A5, SYPL2, KCTD10, SIGLEC7, CCL11, IGHV1-2, RP11-640B6.1, RPL9P32, RP11-64K10.1, RPL12P17, PTGFRN, AC018865.5, MAMLD1, KIAA0930, SRPX2, TMEM278, CCBE1, RCN3, LDLR,
PHB1P9, OR2T4, AC016629.7, C14orf132, PKD2L1, FKBP10, UNC93B2, MTND4P14, ST6GALNAC4P1, QSOX1, FTL, CTSD, HCST, CH17-60O17.5, CCL8, DOK2, GOLGA7, BDKRB2, PHB1P18, CTSB, MKX, ATP8B2, OR3A4P, GS1-531I17.2, RP1-81D8.4,
LPA, RP11-403P14.1, ADAMTS1, AC244489.1, HCN2, RP11-563H6.1, TEX28, DEFA1B, IRX2-DT, ITGB2, DAZAP2, TRPA1, EHD3, TIMP2, COX7CP1, KIF26B, TPP1, IGLV4-3, OR1D5, RASA3, L1CAM, RP11-77B22.1, ST13P18, FBLN5, COL5A1,
RP11-549A6.1, PLEKHO2, RP11-511B23.4, LPCAT1, TGFBI, BMP2, CGB7, ABLIM3, HNRNPA1P20, DNM1P34, RP11-467J12.2, AC018755.16, TXNDC5, WNT5B, FHL2, PLBD2, FCER1G, F8A3, AGRP, RASD2, RP11-76N22.1, RP13-279N23.2, CSMD2, PXK, RP4-799P18.5,
PCOLCE, TRBV12-4, GDF1, RHOA, VAMP3, RP11-483E23.4, TBC1D2B, PRSS57, GS1-184P14.2, LLNLR-276E7.1, TFE3, CD40, SERINC4, MYD88, H2BP6, VSIG4, RP11-350J20.9, RAB7A, SC22CB-1E7.1, ECE1, MMP14, MAPKAP1, COL6A1, SH2B3, CLEC5A
